# Larsen syndrome

Organism: Homo sapiens
Source: Enrichr library Rare Diseases AutoRIF ARCHS4 Predictions
Set type: genes associated with a disease
Resource: https://amp.pharm.mssm.edu/geneshot/

Genes (200):
FCN2, CPB2, FMO5, NR1H4, ERGIC1, ANG, EPS8L2, SERPINA11, CYP8B1, CFI, FTCD, SLC25A47, C4BPA, ANO6, P4HB, KNG1, AKR1C4, RRBP1, ADH6, HP, BHMT2, ANGPTL3, CFB, NUCB1, AFM,
C3P1, FGA, GCKR, SURF4, NDST1, SERPINC1, UGT2B4, UGT2B10, HGFAC, C1RL, PLXNB2, SLCO1B1, ALDH4A1, SNTB1, LAMB2, MLXIPL, MST1P2, SLC39A7, LPA, UGT2B7, SEC16B, SERPINF2, TDO2, F13B, INHBC,
COL18A1, SAA4, A1CF, CYP2D6, C8A, SERPINA3, AGT, ENTPD5, G6PC1, ATRN, F11, APOF, C1S, ADH4, CFHR5, SDC1, NR1I2, TAT, SEMA4G, APOC3, PCSK6, APCS, ACSM5, UROC1, PCYT2,
SERPINA4, ABCB11, SLC12A4, CFHR4, NID1, HPN, HSD17B6, KIF1C, HGD, PLG, PROS1, ALB, ADH1A, CFHR3, MGAT4B, MBL2, C4A, POR, AMBP, SLC22A1, NOMO2, EPHX1, CFH, HPR, ITIH1,
SLC22A7, LRP5, C4B, ITIH3, CERS2, CFHR2, FGG, IL13RA1, GLUD1, APOC4-APOC2, OSMR, F5, GLYCTK, MAT1A, APOA5, ACTN4, FGB, AGXT, HAO2, MYH9, C6, F9, APOB, PON1, SNX33,
SEC61A1, CYP2C8, C1R, HYAL1, ORM2, C2, SERPIND1, ORM1, NFE2L1, HPX, SLC2A2, FMO3, ARG1, OAF, CNOT12, FGL1, SERPINF1, HPD, ABCC2, C5, DPYS, ITIH2, PROC, CYP2E1, SERPINA7,
RP5-966M1.6, SERPING1, ADH1B, UGT1A4, ITIH4, SLC38A3, HNF4A, SERPINA5, ABCG8, ASGR2, NOMO1, CP, C4B_2, AHSG, APOH, RP11-903H12.5, MYO1C, HAO1, CYP2C9, TMBIM1, AOX1, TF, PAH, AMDHD1, PLGLB2,
GYS2, F2, ACOX2, CES1, RP4-608O15.3, HDLBP, CYP4A11, ASGR1, MOGS, F7, MST1, C9, BAAT, ABCB4, SLC39A14, A2M, PC, MTND4P20, VTN, GJB1, SERPINA1, PRODH2, C8B, C3, H6PD
